Organism: Homo sapiens
Source: Enrichr library Rummagene transcription factors
Set type: gene sets mined from supplementary tables of open-access papers
Resource: https://rummagene.com/

Genes (516):
ABCA3 ABR ABRAXAS1 ACAD11 ACCS ACER3 ACKR3 ACVR1 ADAM23 ADCY6 ADGRV1 ADM2 AGPAT4 AIRE AK3 ALDH1L2 ALPG ALPI ALPP ALS2 ANKFY1 ANKRD13A APBB3 APPBP2 ARHGAP21
ARHGEF2 ARHGEF6 ARL16 ARL2BP ARMCX4 ARRDC3 ASNS ATF5 ATM ATP6V0D1 AXIN2 BAZ2B BBX BCDIN3D BCL6 BIN1 BLZF1 BMP2 BTG1 CABLES2 CACNA1H CADM1 CALU CAP2 CAPRIN2
CBLB CBX4 CCBE1 CCDC125 CCDC136 CCDC14 CCDC50 CCDC93 CCNI CD99 CD99L2 CDK19 CDK5RAP3 CDKN1A CDKN1B CEBPB CEBPG CES1 CES1P1 CFAP74 CFLAR CHD9 CHKA CHN2 CHST15
CIAO1 CIB1 CIBAR1 CITED2 CKAP4 CLCN7 CLIP3 CMIP CMKLR2 COL4A5 COL5A1 COL5A2 COL7A1 COX19 CPE CPNE8 CRABP2 CRBN CRYGS CSAD CSF2RA CSGALNACT2 CST3 CTDSP2 CTHRC1
CUTA CYB561D1 CYP26A1 CYTH2 DAB2 DAPP1 DCAF10 DCTN3 DDIT3 DDIT4 DDX51 DENND5B DENND6B DHX32 DIS3L DISP1 DMC1 DMXL2 DOCK11 DOP1B DPY19L1 DPYSL4 DUSP19 DVL3 E2F5
ECI1 EFHC1 EIF2AK4 ELAPOR2 EMD EMILIN2 EML1 ERCC1 ERGIC2 ERGIC3 ESYT1 ETFDH EVI5 EXO5 EYA1 FAF2 FAH FAM120B FAM13B FAM20C FAM50A FBXO4 FJX1 FKBP14 FLRT3
FMC1 FMC1-LUC7L2 FOXO3 FRMD4A GAB2 GAB4 GADD45A GALNT3 GAS1 GDF15 GNPTG GOLGB1 GOLM1 GPC3 GPR162 GPSM1 GPT2 GPX3 GPX8 GRAMD2B GSDME GSE1 GTF2IRD2 GTF2IRD2B GUSB
GYPC HACD1 HACD4 HACL2 HADHA HAGH HAUS2 HEG1 HERPUD1 HINT2 HINT3 HOXB2 HPCAL1 HRK HSD17B7 HSPBAP1 IFFO1 IFNGR1 IGFBP2 IGFBP5 IGSF3 IL10 IL10RB IL13RA2 IL18
IL2RB INHBE INPPL1 IRX3 ITPRIP JMJD7-PLA2G4B KANSL3 KAT2B KBTBD11 KCNG1 KCNH6 KLHDC2 KLHL22 KLHL24 KLHL29 KLHL42 KRABD5 LAMA5 LARP6 LEFTY2 LEP LEPROT LHCGR LHX2 LILRA1
LILRA2 LILRA3 LILRA4 LILRA6 LILRB1 LILRB2 LILRB5 LIME1 LIPA LIX1L LMF2 LMOD3 LONP2 LPXN LRRC41 LRRFIP1 MAGT1 MAP1B MAP2 MAP7D1 MBD4 MBD6 MBTD1 MEIS2 MFF
MFGE8 MFSD11 MIB2 MIGA1 MINDY1 MINDY3 MKLN1 MNDA MNX1 MOB3C MPC1 MSRB2 MXD4 MXRA7 N4BP2 N4BP2L2 NADSYN1 NAP1L4 NBAS NCOA6 NCOA7 NCSTN NECTIN3 NFE2L1 NINL
NKTR NKX3-2 NNT NOP53 NRCAM NRIP1 NUBPL NWD1 OCIAD1 OVGP1 PABPC1L PALLD PATE2 PATL1 PBX3 PCBD1 PCDHB10 PCDHB9 PCED1A PCID2 PDCD4 PEX11B PFKFB3 PHC2 PHF21A
PHTF1 PI4KA PIEZO1 PIGQ PIGX PIK3R2 PINK1 PIP4K2B PITX1 PLA2G2D PLA2G4B PLCB1 PLEKHA1 PLEKHG1 PLEKHH3 PLIN5 PLXNA3 PMM1 PNCK PNPT1 POFUT1 POLR2J POLR2J2 POLR2J3 POLR3GL
PPA2 PPFIBP2 PPP1R15A PPP6R2 PRICKLE2 PRKD1 PRRG4 PTOV1 PTPDC1 PYHIN1 QRFPR RAB22A RAB32 RAB40A RAB40AL RAB40B RALGDS RARRES2 RASSF4 RBM14 RBM14-RBM4 RBM24 RBM33 RBM5 RCN1
RCOR3 REC8 REEP1 REEP2 REPIN1 RGL1 RHOBTB3 RILPL1 RIMS3 RIOK3 RNF213 RPS23 RPS6KA2 SBF1 SCRN1 SCYL2 SDC2 SELENOP SESN2 SESN3 SETBP1 SGCE SGSM2 SH3BP4 SHANK2
SHROOM4 SIDT2 SIK3 SLC16A12 SLC25A28 SLC25A51 SLC25A52 SLC29A4 SLC2A10 SLC35E1 SLC35E3 SLC3A2 SLC4A5 SLC6A9 SLC9D1 SMAD6 SMN1 SMN2 SNCAIP SPG11 SPIRE1 SPN SPOP SPSB3 SRSF8
SSBP2 SSTR2 ST3GAL3 ST6GALNAC3 STAMBPL1 STAT2 STC2 STEAP3 STK36 STK40 STRADB STRIP1 STX16 SULF2 SULT1A1 SULT1A2 SULT1A3 SULT1A4 SYT11 TACC1 TCAF1 TCF25 TCN2 TDRD1 TENM4
TEX2 TGFBR3 THBS3 THBS4 TINF2 TLE4 TLN2 TMEM106A TMEM132A TMEM17 TMEM175 TMEM178A TMTC1 TNFRSF10A TNFRSF10B TNFRSF10C TNFRSF10D TNFRSF19 TNFSF14 TNFSF15 TPT1 TPT1P8 TRAK2 TRIB3 TRIM44
TRIM8 TRO TSC22D3 TSPAN3 TTC13 TTC17 TTL TTLL7 TXNIP TYK2 UAP1L1 ULBP1 ULBP2 ULBP3 ULK1 UPK3BL1 UROS USP11 USP49 VAT1 VEZF1 VGLL4 VPS16 VPS8 WARS1
WASH2P WASH3P WASH4P WASH6P WASHC1 WASHC3 WDR13 WDR19 WDR41 WLS WSB1 XBP1 XPOT XRCC2 XTBD1 YJU2B YPEL5 ZC3H12B ZCCHC24 ZDHHC11 ZDHHC11B ZDHHC8 ZFHX3 ZFP90 ZMAT3
ZMIZ1 ZNF358 ZNF362 ZNF428 ZNF486 ZNF503 ZNF506 ZNF512B ZNF652 ZNF679 ZNF722 ZNF735 ZNF786 ZRSR2 ZRSR2P1 ZSWIM5

Set: PMC3636213-pgen.1003459.s012.xlsx-Sheet1-KD 3 AR
Study: PMC3636213
